GO term: endocardial cushion to mesenchymal transition
Species: Mus musculus
Database: Gene Ontology annotations
Description: A transition where an endocardial cushion cell loses apical/basolateral polarity, severs intercellular adhesive junctions, degrades basement membrane components and becomes a migratory mesenchymal cell.
Identifier: GO:0090500
Parent terms: is a cardiac epithelial to mesenchymal transition
Child terms with annotated genes: endocardial cushion to mesenchymal transition involved in heart valve formation (3)
Aspect: biological process
Evidence codes: IMP mutant phenotype

Genes annotated directly (1):
- Has2 (hyaluronan synthase 2): involved in, IMP PMID:10930438

Shown not to apply (2):
- Acvrl1 (activin A receptor, type II-like 1): involved in, IMP PMID:12941632
- Eng (endoglin): involved in, IMP PMID:12941632

Further genes annotated to more specific terms (3):
Efna1, Hey1, Hey2
